Organism: Candida tropicalis MYA-3404
Source: Gene Ontology annotations
Aspect: molecular function
Evidence codes: IEA electronic annotation

Genes annotated directly (1):
- CTRG_02659 (uncharacterized protein): enables, IEA

GO term: nitric oxide dioxygenase [NAD(P)H] activity
Catalysis of the reaction: 2 NO + 2 O2 + NAD(P)H + H+ = 2 nitrate + NAD(P)+.
Identifier: GO:0008941
Parent terms: is a oxidoreductase activity, acting on paired donors, with incorporation or reduction of molecular oxygen, NAD(P)H as one donor, and incorporation of two atoms of oxygen into one donor
